Organism: Homo sapiens
Source: Enrichr library Rare Diseases AutoRIF Gene Lists
Set type: genes associated with a disease
Resource: https://amp.pharm.mssm.edu/geneshot/

Genes (33):
- ACE (angiotensin I converting enzyme)
- ACE2 (angiotensin converting enzyme 2)
- ANG (angiogenin)
- ATF4 (activating transcription factor 4)
- BAD (BCL2 associated agonist of cell death)
- CFTR (CF transmembrane conductance regulator)
- CLTRN (collectrin, amino acid transport regulator)
- CTNS (cystinosin, lysosomal cystine transporter)
- EGFR (epidermal growth factor receptor)
- EIF2AK4 (eukaryotic translation initiation factor 2 alpha kinase 4)
- FGF3 (fibroblast growth factor 3)
- G6PD (glucose-6-phosphate dehydrogenase)
- HP (haptoglobin)
- INSR (insulin receptor)
- LAT (linker for activation of T cells)
- LUM (lumican)
- MAF (MAF bZIP transcription factor)
- MSC (musculin)
- MTOR (mechanistic target of rapamycin kinase)
- MYC (MYC proto-oncogene, bHLH transcription factor)
- PRKN (parkin RBR E3 ubiquitin protein ligase)
- RNF128 (ring finger protein 128)
- RNF186 (ring finger protein 186)
- SACS (sacsin molecular chaperone)
- SARS1 (seryl-tRNA synthetase 1)
- SLC15A1 (solute carrier family 15 member 1)
- SLC1A4 (solute carrier family 1 member 4)
- SLC1A5 (solute carrier family 1 member 5)
- SLC25A45 (solute carrier family 25 member 45)
- SLC47A1 (solute carrier family 47 member 1)
- SLC6A19 (solute carrier family 6 member 19)
- SLC6A5 (solute carrier family 6 member 5)
- SLC6A9 (solute carrier family 6 member 9)

Gene set: Hartnup disease
